Organism: Mus musculus
Source: Gene Ontology annotations
Aspect: biological process
Evidence codes: IBA biological aspect of ancestor; IEA electronic annotation; IGI genetic interaction; IMP mutant phenotype; ISO sequence orthology; ISS sequence or structural similarity; NAS non-traceable author statement

Genes annotated directly (7):
- Ap1ar (adaptor-related protein complex 1 associated regulatory protein): acts upstream of or within, IGI with Arpc2 PMID:22689987; IMP PMID:22689987 | involved in, IEA
- Arf1 (ARF GTPase 1): involved in, ISS; ISO
- Washc1 (WASH complex subunit 1): involved in, NAS PMID:19922875
- Washc2 (WASH complex subunit 2): involved in, NAS PMID:19922875
- Washc3 (WASH complex subunit 3): involved in, NAS PMID:19922875
- Washc4 (WASH complex subunit 4): involved in, NAS PMID:19922875
- Washc5 (WASH complex subunit 5): involved in, NAS PMID:19922875

Genes annotated directly: involved in, IBA (9):
- Carmil3 (capping protein regulator and myosin 1 linker 3)
- Rnh1 (ribonuclease/angiogenin inhibitor 1)
- Arfip2 (ARF interacting protein 2)
- Arfip1 (ARF interacting protein 1)
- Pick1 (protein interacting with C kinase 1)
- Carmil1 (capping protein regulator and myosin 1 linker 1)
- Lrrc78 (leucine rich repeat containing 78)
- Carmil2 (capping protein regulator and myosin 1 linker 2)
- Brk1 (BRICK1, SCAR/WAVE actin-nucleating complex subunit)

Complexes and other annotated entities (1):
- WASH complex, variant WASHC1/WASHC2: involved in, NAS PMID:19922875

Further genes annotated to more specific terms (13):
Cyfip1, Nckap1, Wasf2, Abi2, Dnai3, Wasf3, Wasf1, Gmfb, Coro1b, Hip1r, Fchsd2, Ctnna2, Gmfg

GO term: regulation of Arp2/3 complex-mediated actin nucleation
Any process that modulates the frequency, rate or extent of actin nucleation mediated by the Arp2/3 complex and interacting proteins.
Identifier: GO:0034315
Parent terms: is a regulation of actin nucleation
Regulates: regulates Arp2/3 complex-mediated actin nucleation
Child terms with annotated genes: negative regulation of Arp2/3 complex-mediated actin nucleation (7); positive regulation of Arp2/3 complex-mediated actin nucleation (8)
